Cell type: Pericyte, Undefined, Infantile Hemangiomas
Species: Homo sapiens
Database: CellMarker 2.0
Cell Ontology: CL:0000669
Papers: Infantile hemangiomas exhibit neural crest and pericyte markers. Annals of plastic surgery 2014 (PMID 24401806)
Tissue: Undefined
Condition: Infantile Hemangiomas

Marker genes (6):
- Calponin: experiment (PMID 24401806)
- CSPG4 (chondroitin sulfate proteoglycan 4): reported as NG2; experiment (PMID 24401806)
- DAPK3 (death associated protein kinase 3): reported as DLK; experiment (PMID 24401806)
- PDGFA (platelet derived growth factor subunit A): reported as PDGF-A; experiment (PMID 24401806)
- SMN1 (survival of motor neuron 1, telomeric): reported as SMA; experiment (PMID 24401806)
- THY1 (Thy-1 cell surface antigen): reported as CD90; experiment (PMID 24401806)
